Organism: Xenopus tropicalis
Source: Alliance of Genome Resources disease annotations
Evidence codes: IEA electronic annotation

Associated genes (1):
- adamts2 (ADAM metallopeptidase with thrombospondin type 1 motif 2): implicated via orthology, IEA based on ADAMTS2 (Hsa)

Disease: Ehlers-Danlos syndrome dermatosparaxis type
An Ehlers-Danlos syndrome that is characterized by severe skin fragility, sagging, redundant skin and that has material basis in mutation in the gene encoding the procollagen protease ADAMTS2 on chromosome 5q35.
Identifier: DOID:0080733
Synonyms: ADAMTS2-RELATED CONDITION; dermatosparaxis; EDS7C; EDS VIIC; Ehlers-Danlos syndrome type VII, autosomal recessive
Parent terms: is a autosomal recessive disease; is a Ehlers-Danlos Syndrome Type 7
